Atf1 (activating transcription factor 1)
Mus musculus, DoRothEA

Confidence scale: A (highest, curated) to E (lowest, predicted from motifs or co-expression)

Confidence A, negative mode of regulation (1):
- Ccna1 (cyclin A1)

Confidence A, positive mode of regulation (17):
Bcl2, Cftr, Cga, Ciita, Erbb2, Flt1, Il10, Ldha, Map1lc3b, Nts, Pcsk1, Plaur, Slc20a1, Tgfb2, Th, Top2a, Ugt8a
